Organism: Homo sapiens
Source: Harmonizome dataset GO Biological Process Annotations 2015
Set type: biological process

Genes (154):
IRS2, PCSK9, KLF4, CYP11A1, ADCY1, C2CD5, GNG11, GLP2R, GCGR, GNB3, PARP1, GNG3, HCK, PRKDC, NOD2, GCK, ARHGEF2, GNG10, KLF11, ACSL6, GLP1R, SSTR4, NKX6-1, MYO5A, GFPT1,
PRKAR2B, POR, APRT, UBE2B, ENPP1, CCL2, MTUS1, FYN, CAV1, RAB13, USF1, ADCY2, RAB8B, GOT1, GNG2, CSK, WDTC1, PAK1, ADCY3, RELA, ADCY4, MAX, FOXO1, XBP1, KLF15,
INHBB, UMODL1, BLK, CPS1, PDE3B, SORBS1, CAPN10, KLF5, KLF2, ADCY6, GSK3A, AKT1, UCP2, VAMP2, SLC9A1, CRHBP, CPEB2, IRS1, ASS1, ADIPOQ, PDPK1, GNG5, CRHR2, PPARG, CRHR1,
RAB12, PLA2G1B, RAB31, PRKAR1B, FER, SSTR3, CTNNB1, GPER1, KLF3, EDN1, HDAC5, LPIN1, STAT1, LCK, PIK3R1, RHOQ, GNB4, PPAT, STAR, ADCY7, GNG13, PRKACB, PIK3R2, AKT2, PRKAR2A,
RAB8A, MAS1, MGARP, PRKACA, ARG1, INSR, GNG7, GNB2, YWHAG, GHSR, GNB1, GCG, TBC1D4, HDAC9, MDM2, ADCY5, PAX6, SLC2A4, ADCY8, TRIB3, NFKB1, PRKACG, GPLD1, PKLR, SLC25A33,
RAB10, YES1, KLF1, PRKCI, CPEB1, INPP5K, WNT1, KAT2B, GPR173, GNG4, DENND4C, SELENOS, ADCY9, FGR, SSTR1, APOBEC1, GNG8, KLF10, GNRHR, PRKAR1A, EGR1, SRC, LYN, SSTR2, GNG12,
SSTR5, RIPK2, APEX1, GHRHR

Set: cellular response to peptide
Any process that results in a change in state or activity of a cell (in terms of movement, secretion, enzyme production, gene expression, etc.) as a result of a peptide stimulus. (Gene Ontology, GO_1901653)
Link: http://amigo.geneontology.org/amigo/term/GO:1901653
